Organism: Drosophila melanogaster
Source: Gene Ontology annotations
Aspect: biological process
Evidence codes: IEA electronic annotation; IEP expression pattern; IMP mutant phenotype; TAS traceable author statement

Genes annotated directly (3):
- htl (heartless): involved in, IEP PMID:8330538
- mam (mastermind): involved in, IMP PMID:1913825
- pan (pangolin): involved in, TAS PMID:12027431; IEA

GO term: mesodermal cell fate determination
The cell fate determination process in which a cell becomes capable of differentiating autonomously into a mesoderm cell regardless of its environment; upon determination, the cell fate cannot be reversed.
Identifier: GO:0007500
Synonyms: mesoderm cell fate determination
Parent terms: is a cell fate determination; part of mesodermal cell fate commitment
